# 2',3'-cyclic-nucleotide 3'-phosphodiesterase activity

Organism: Danio rerio
Source: Gene Ontology annotations
Aspect: molecular function
Evidence codes: IBA biological aspect of ancestor; IDA direct assay; IEA electronic annotation

Catalysis of the reaction: nucleoside 2',3'-cyclic phosphate + H2O = nucleoside 2'-phosphate.

Genes annotated directly (1):
- cnp (2',3'-cyclic nucleotide 3' phosphodiesterase): enables, IDA PMID:16765331; IEA; IBA

Identifier: GO:0004113
Synonyms: 2',3'-cyclic nucleotide 3'-phosphodiesterase activity
Parent terms: is a cyclic-nucleotide phosphodiesterase activity
